# KLF9 (KLF transcription factor 9) (part 3 of 4)

Organism: Homo sapiens
Source: TFLink, small- and large-scale evidence

Targets, continued:
MRPS7, MRPS9, MRRF, MRS2, MRTFA, MRTFB, MRTO4, MSANTD2, MSANTD3, MSANTD4, MSH2, MSH3, MSH5, MSH6, MSI1, MSI2, MSL1, MSL2, MSL3, MSLNL, MSMO1, MSMP, MSN, MSRA, MSRB1,
MSRB2, MST1, MST1R, MSTO1, MSX1, MT1E, MT1F, MT1G, MT1H, MT1M, MT1X, MT2A, MT3, MTA1, MTA2, MTA3, MTAP, MTARC1, MTARC2, MTBP, MTCH1, MTCH2, MTCL1, MTCL2, MTCL3,
MTCP1, MTDH, MTERF1, MTERF2, MTERF3, MTERF4, MTF1, MTF2, MTFMT, MTFP1, MTFR1, MTFR1L, MTFR2, MTG1, MTG2, MTHFD1, MTHFD1L, MTHFD2, MTHFD2L, MTHFR, MTHFS, MTHFSD, MTIF2, MTIF3, MTLN,
MTM1, MTMR1, MTMR10, MTMR11, MTMR12, MTMR14, MTMR2, MTMR3, MTMR4, MTMR6, MTMR7, MTMR9, MTNAP1, MTOR, MTPAP, MTPN, MTR, MTRES1, MTREX, MTRF1, MTRF1L, MTRFR, MTRR, MTSS1, MTSS2,
MTTP, MTURN, MTUS1, MTUS2, MTX1, MTX2, MTX3, MUC1, MUC12, MUC3A, MUL1, MUS81, MUTYH, MVB12B, MVD, MVK, MVP, MX1, MXD1, MXD3, MXD4, MXI1, MXRA7, MYADM, MYB,
MYBBP1A, MYBL1, MYBL2, MYBPC2, MYBPHL, MYC, MYCBP, MYCBP2, MYCBPAP, MYCL, MYCN, MYD88, MYDGF, MYEOV, MYG1, MYH10, MYH11, MYH14, MYH9, MYL10, MYL11, MYL12A, MYL12B, MYL3, MYL5,
MYL6, MYL6B, MYL9, MYLIP, MYLK, MYLK2, MYMX, MYNN, MYO10, MYO15A, MYO15B, MYO18A, MYO19, MYO1B, MYO1C, MYO1D, MYO1F, MYO1G, MYO3A, MYO5A, MYO5B, MYO5C, MYO6, MYO7A, MYO7B,
MYO9A, MYO9B, MYOCD, MYOF, MYOM3, MYORG, MYPOP, MYRF, MYRIP, MYSM1, MYZAP, MZF1, MZT1, MZT2A, MZT2B, N4BP1, N4BP2, N4BP2L1, N4BP2L2, N4BP3, NAA10, NAA15, NAA16, NAA20, NAA30,
NAA35, NAA38, NAA40, NAA50, NAA60, NAA80, NAAA, NAB1, NAB2, NABP1, NABP2, NACA, NACAD, NACC1, NACC2, NADK, NADK2, NADSYN1, NAE1, NAF1, NAGA, NAGK, NAGLU, NAGPA, NAGS,
NAIF1, NALF2, NAMPT, NANOS1, NANOS3, NANP, NANS, NAP1L1, NAP1L3, NAP1L4, NAP1L5, NAPA, NAPB, NAPEPLD, NAPG, NARF, NARS1, NARS2, NASP, NAT10, NAT14, NAT16, NAT9, NATD1, NAV2,
NAXE, NBAS, NBDY, NBEA, NBEAL1, NBEAL2, NBL1, NBN, NBPF1, NBPF11, NBPF12, NBPF14, NBPF15, NBPF19, NBPF26, NBPF3, NBPF9, NBR1, NCALD, NCAM1, NCAM2, NCAN, NCAPD2, NCAPD3, NCAPG,
NCAPG2, NCAPH, NCAPH2, NCBP1, NCBP2, NCBP2AS2, NCBP2L, NCBP3, NCCRP1, NCDN, NCEH1, NCK1, NCK2, NCKAP1, NCKAP5, NCKAP5L, NCKIPSD, NCMAP, NCOA1, NCOA2, NCOA3, NCOA4, NCOA5, NCOA6, NCOA7,
NCOR1, NCOR2, NCR3LG1, NCS1, NCSTN, NDC1, NDE1, NDEL1, NDFIP1, NDFIP2, NDOR1, NDP, NDRG1, NDRG2, NDRG3, NDRG4, NDST1, NDST2, NDST3, NDUFA10, NDUFA11, NDUFA12, NDUFA2, NDUFA5, NDUFA6,
NDUFA7, NDUFA8, NDUFA9, NDUFAB1, NDUFAF1, NDUFAF2, NDUFAF3, NDUFAF4, NDUFAF5, NDUFAF6, NDUFAF7, NDUFAF8, NDUFB1, NDUFB10, NDUFB11, NDUFB2, NDUFB3, NDUFB5, NDUFB6, NDUFB7, NDUFB8, NDUFB9, NDUFC1, NDUFC2, NDUFC2-KCTD14,
NDUFS1, NDUFS2, NDUFS3, NDUFS4, NDUFS5, NDUFS6, NDUFS7, NDUFS8, NDUFV1, NDUFV2, NDUFV3, NEBL, NECAB2, NECAB3, NECAP1, NECAP2, NECTIN1, NECTIN2, NECTIN3, NEDD1, NEDD4, NEDD4L, NEDD8, NEDD8-MDP1, NEDD9,
NEFH, NEGR1, NEIL1, NEIL2, NEIL3, NEK1, NEK11, NEK2, NEK3, NEK4, NEK5, NEK6, NEK7, NEK8, NELFA, NELFB, NELFCD, NELFE, NELL2, NEMF, NEMP1, NEMP2, NENF, NEO1, NES,
NET1, NETO2, NEU3, NEU4, NEURL1, NEURL1B, NEURL2, NEURL3, NEURL4, NEUROD1, NEUROD4, NEUROG1, NEXN, NF1, NF2, NFAM1, NFASC, NFAT5, NFATC1, NFATC2, NFATC2IP, NFATC3, NFATC4, NFE2, NFE2L1,
NFE2L2, NFE2L3, NFIA, NFIB, NFIC, NFIL3, NFIX, NFKB1, NFKB2, NFKBIA, NFKBIB, NFKBID, NFKBIE, NFKBIL1, NFKBIZ, NFRKB, NFS1, NFX1, NFXL1, NFYA, NFYB, NFYC, NGDN, NGEF, NGFR,
NGLY1, NGRN, NHEJ1, NHERF1, NHERF2, NHLH1, NHLRC1, NHLRC2, NHLRC3, NHP2, NHSL1, NHSL3, NIBAN2, NIBAN3, NICN1, NICOL1, NID1, NID2, NIF3L1, NIFK, NIM1K, NIN, NINJ1, NINL, NIP7,
NIPA1, NIPA2, NIPAL1, NIPAL2, NIPAL3, NIPBL, NIPSNAP1, NIPSNAP2, NIPSNAP3A, NIPSNAP3B, NISCH, NIT1, NIT2, NKAIN1, NKAIN2, NKAIN3, NKAIN4, NKAP, NKAPD1, NKD1, NKD2, NKIRAS1, NKIRAS2, NKPD1, NKRF,
NKTR, NKX2-1, NKX2-2, NKX2-3, NKX2-5, NKX2-8, NKX3-2, NKX6-1, NKX6-2, NLE1, NLGN1, NLGN2, NLGN3, NLGN4X, NLGN4Y, NLK, NLN, NLRC3, NLRC4, NLRC5, NLRP1, NLRP14, NLRX1, NMB, NMBR,
NMD3, NME1, NME2, NME3, NME4, NME6, NME7, NME9, NMNAT1, NMNAT3, NMRAL1, NMRK1, NMT1, NMT2, NMU, NMUR1, NNAT, NNT, NOA1, NOAZFP, NOB1, NOC2L, NOC3L, NOC4L, NOCT,
NOD1, NOD2, NODAL, NOG, NOL10, NOL11, NOL12, NOL3, NOL4, NOL4L, NOL6, NOL7, NOL8, NOL9, NOLC1, NOM1, NOMO1, NOMO2, NOMO3, NONO, NOP10, NOP14, NOP16, NOP2, NOP53,
NOP56, NOP58, NOP9, NOPCHAP1, NOS1AP, NOSIP, NOTCH1, NOTCH2, NOTCH2NLA, NOTCH3, NOTUM, NOVA1, NOVA2, NOX5, NOXA1, NOXO1, NPAS1, NPAS2, NPAS3, NPAS4, NPAT, NPC1, NPC2, NPDC1, NPEPL1,
NPEPPS, NPFFR1, NPHP1, NPHP3, NPHP4, NPHS1, NPIPB2, NPLOC4, NPM1, NPM2, NPM3, NPPB, NPPC, NPR2, NPRL2, NPRL3, NPTN, NPTX2, NPTXR, NPW, NQO1, NQO2, NR0B2, NR1D1, NR1D2,
NR1H2, NR1H3, NR2C1, NR2C2, NR2C2AP, NR2E1, NR2F1, NR2F2, NR2F6, NR3C1, NR3C2, NR4A1, NR4A2, NR4A3, NR6A1, NRARP, NRAS, NRBF2, NRBP1, NRBP2, NRCAM, NRDC, NRDE2, NREP, NRF1,
NRG1, NRG2, NRG3, NRG4, NRGN, NRIP1, NRIP3, NRL, NRM, NRN1, NRN1L, NRP1, NRP2, NRROS, NRSN1, NRSN2, NRXN1, NRXN2, NSA2, NSD1, NSD2, NSD3, NSDHL, NSFL1C, NSG1,
NSG2, NSL1, NSMAF, NSMCE1, NSMCE2, NSMCE4A, NSMF, NSRP1, NSUN2, NSUN3, NSUN4, NSUN5, NSUN6, NSUN7, NT5C, NT5C1A, NT5C2, NT5C3A, NT5C3B, NT5DC1, NT5DC2, NT5DC3, NT5E, NT5M, NTAN1,
NTAQ1, NTF4, NTHL1, NTM, NTMT1, NTMT2, NTN1, NTN3, NTNG2, NTPCR, NTRK1, NTRK2, NTRK3, NTSR1, NTSR2, NUAK2, NUB1, NUBP1, NUBP2, NUCB1, NUCB2, NUCKS1, NUCLEOLIN, NUDCD1, NUDCD2,
NUDCD3, NUDT1, NUDT10, NUDT11, NUDT12, NUDT14, NUDT16, NUDT16L1, NUDT17, NUDT18, NUDT19, NUDT2, NUDT22, NUDT3, NUDT4, NUDT4B, NUDT5, NUDT6, NUDT7, NUDT8, NUDT9, NUF2, NUFIP1, NUFIP2, NUMA1,
NUMB, NUMBL, NUP107, NUP133, NUP153, NUP155, NUP160, NUP188, NUP205, NUP210, NUP210L, NUP214, NUP37, NUP42, NUP43, NUP50, NUP54, NUP58, NUP62, NUP62CL, NUP85, NUP88, NUP93, NUP98, NUS1,
NUSAP1, NUTF2, NUTM1, NVL, NXF1, NXN, NXNL2, NXPE3, NXPH1, NXPH3, NXPH4, NXT1, NXT2, NYAP1, NYNRIN, OAF, OARD1, OAS3, OASL, OAT, OAZ1, OAZ2, OAZ3, OBI1, OBSCN-AS1,
OBSL1, OCA2, OCC1, OCEL1, OCIAD1, OCIAD2, OCLN, OCM, OCRL, ODAD1, ODAD3, ODAD4, ODC1, ODF2, ODF2L, ODR4, OFD1, OGA, OGDH, OGDHL, OGFOD1, OGFOD2, OGFOD3, OGFR, OGFRL1,
OGG1, OGT, OIP5, OLA1, OLFM1, OLFM2, OLFM3, OLFML2A, OLFML2B, OLIG1, OLIG2, OMA1, ONECUT1, ONECUT2, OOEP, OPA1, OPA3, OPLAH, OPN3, OPN4, OPRD1, OPRK1, OPRL1, OPRM1, OPTC,
OPTN, OR2M4, OR52K1, ORAI1, ORAI2, ORAI3, ORC1, ORC2, ORC3, ORC4, ORC5, ORC6, ORMDL1, ORMDL2, ORMDL3, OS9, OSBP, OSBP2, OSBPL10, OSBPL11, OSBPL1A, OSBPL2, OSBPL3, OSBPL5, OSBPL6,
OSBPL7, OSBPL8, OSBPL9, OSCP1, OSER1, OSGEP, OSGEPL1, OSGIN1, OSGIN2, OSM, OSMR, OSR2, OST4, OSTC, OSTF1, OSTM1, OTOG, OTOP2, OTUB1, OTUB2, OTUD1, OTUD3, OTUD4, OTUD5, OTUD6B,
OTUD7A, OTUD7B, OTULIN, OTULINL, OTX1, OVCA2, OVOL1, OXA1L, OXCT1, OXLD1, OXNAD1, OXR1, OXSM, OXSR1, OXT, P2RX2, P2RX4, P2RX5, P2RX6, P2RX7, P2RY2, P2RY8, P3H1, P3H3, P3H4,
P4HA1, P4HA2, P4HA3, P4HB, P4HTM, PA2G4, PAAF1, PAAT, PABIR1, PABIR2, PABIR3, PABPC1, PABPC1L, PABPC4, PABPN1, PACC1, PACRG, PACRGL, PACS1, PACS2, PACSIN2, PACSIN3, PADI1, PADI2, PAF1,
PAFAH1B1, PAFAH1B2, PAFAH1B3, PAFAH2, PAG1, PAGR1, PAH, PAICS, PAIP1, PAIP2, PAIP2B, PAK1, PAK1IP1, PAK2, PAK3, PAK4, PAK5, PAK6, PALB2, PALD1, PALLD, PALM, PALM2AKAP2, PALM3, PALMD,
PALS1, PALS2, PAM, PAM16, PAMR1, PAN2, PAN3, PANK1, PANK2, PANK3, PANK4, PANO1, PANX1, PANX2, PAOX, PAPLN, PAPOLA, PAPOLG, PAPSS1, PAPSS2, PAQR3, PAQR4, PAQR5, PAQR6, PAQR8,
PAQR9, PARD3, PARD3B, PARD6A, PARD6B, PARD6G, PARG, PARK7, PARL, PARM1, PARN, PARP1, PARP10, PARP11, PARP12, PARP14, PARP16, PARP2, PARP3, PARP4, PARP6, PARP9, PARPBP, PARS2, PARVB,
PARVG, PASK, PATJ, PATL1, PATL2, PATZ1, PAWR, PAX2, PAX8, PAX9, PAXBP1, PAXIP1, PAXX, PBK, PBLD, PBRM1, PBX1, PBX2, PBX3, PBX4, PBXIP1, PC, PCBD2, PCBP1, PCBP2,
PCBP3, PCBP4, PCCA, PCDH1, PCDH10, PCDH17, PCDH18, PCDH19, PCDH7, PCDH8, PCDH9, PCDHAC1, PCDHB10, PCDHB9, PCDHGC3, PCDHGC4, PCED1A, PCF11, PCGF1, PCGF2, PCGF3, PCGF5, PCGF6, PCID2, PCIF1,
PCK2, PCLAF, PCLO, PCM1, PCMTD1, PCNA, PCNP, PCNT, PCNX1, PCNX3, PCNX4, PCOLCE, PCOLCE2, PCP4, PCSK1, PCSK1N, PCSK2, PCSK4, PCSK5, PCSK7, PCSK9, PCTP, PCYOX1, PCYOX1L, PCYT1A,
PCYT2, PDAP1, PDCD1, PDCD10, PDCD11, PDCD2, PDCD2L, PDCD4, PDCD5, PDCD6, PDCD6IP, PDCD7, PDCL, PDCL3, PDE10A, PDE11A, PDE12, PDE1C, PDE2A, PDE3A, PDE3B, PDE4A, PDE4C, PDE4D, PDE4DIP,
PDE5A, PDE6B, PDE6D, PDE7A, PDE7B, PDE8A, PDE8B, PDE9A, PDF, PDGFA, PDGFB, PDGFC, PDGFRB, PDGFRL, PDHA1, PDHB, PDHX, PDIA3, PDIA4, PDIA5, PDIA6, PDIK1L, PDK1, PDK2, PDK3,
PDK4, PDLIM1, PDLIM2, PDLIM3, PDLIM4, PDLIM5, PDLIM7, PDP1, PDP2, PDPK1, PDPR, PDRG1, PDS5A, PDS5B, PDSS1, PDSS2, PDXDC1, PDXK, PDXP, PDZD11, PDZD2, PDZD4, PDZD7, PDZD8, PDZD9,
PDZK1IP1, PDZRN3, PEA15, PEAK1, PEAK3, PEAR1, PEBP1, PEBP4, PECR, PEDS1, PEDS1-UBE2V1, PEF1, PEG10, PEG3, PELI1, PELI2, PELI3, PELO, PELP1, PEMT, PEPD, PER1, PER2, PER3, PES1,
PET100, PET117, PEX1, PEX10, PEX11A, PEX11B, PEX11G, PEX13, PEX14, PEX16, PEX19, PEX26, PEX3, PEX39, PEX5, PEX5L, PEX6, PEX7, PF4, PFAS, PFDN1, PFDN2, PFDN4, PFDN5, PFDN6,
PFKFB1, PFKFB2, PFKFB3, PFKFB4, PFKL, PFKM, PFKP, PFN1, PFN2, PFN4, PGAM1, PGAM2, PGAM5, PGAP1, PGAP2, PGAP3, PGAP4, PGAP6, PGBD1, PGBD2, PGBD3, PGBD4, PGBD5, PGD, PGF,
PGGHG, PGGT1B, PGK1, PGLS, PGM1, PGM2, PGM2L1, PGM3, PGM5, PGP, PGPEP1, PGR, PGRMC1, PGRMC2, PGS1, PHACTR4, PHAF1, PHAX, PHB1, PHB2, PHC1, PHC2, PHC3, PHETA1, PHF1,
PHF10, PHF12, PHF13, PHF14, PHF19, PHF2, PHF20, PHF20L1, PHF21A, PHF21B, PHF23, PHF24, PHF3, PHF5A, PHF6, PHF7, PHF8, PHGDH, PHIP, PHKA1, PHKA2, PHKB, PHKG1, PHKG2, PHLDA1,
PHLDA2, PHLDA3, PHLDB1, PHLDB2, PHLDB3, PHLPP1, PHLPP2, PHOSPHO1, PHOSPHO2, PHPT1, PHRF1, PHTF1, PHTF2, PHYH, PHYHIPL, PHYKPL, PI15, PI16, PI4K2A, PI4K2B, PI4KA, PI4KB, PIANP, PIAS1, PIAS2,
PIAS3, PIAS4, PIBF1, PICALM, PID1, PIDD1, PIERCE1, PIERCE2, PIEZO1, PIF1, PIGA, PIGB, PIGBOS1, PIGC, PIGF, PIGG, PIGH, PIGK, PIGL, PIGM, PIGN, PIGO, PIGP, PIGQ, PIGS,
PIGT, PIGU, PIGV, PIGW, PIGX, PIGY, PIGZ, PIH1D1, PIH1D2, PIK3AP1, PIK3C2A, PIK3C2B, PIK3CA, PIK3CB, PIK3CD, PIK3IP1, PIK3R1, PIK3R2, PIK3R3, PIK3R4, PIK3R5, PIKFYVE, PIM1, PIM2, PIM3,
PIMREG, PIN1, PIN4, PINK1, PINLYP, PINX1, PIP4K2A, PIP4K2B, PIP4K2C, PIP4P1, PIP4P2, PIP5K1A, PIP5K1B, PIP5K1C, PIP5KL1, PIPOX, PISD, PITHD1, PITPNA, PITPNB, PITPNC1, PITPNM1, PITPNM2, PITPNM3, PITRM1,
PITX1, PITX3, PIWIL4, PJA1, PJA2, PJVK, PKD1, PKD1L1, PKD2, PKDCC, PKHD1L1, PKIB, PKIG, PKLR, PKM, PKMYT1, PKN1, PKN2, PKN3, PKNOX1, PKNOX2, PKP1, PKP2, PKP3, PKP4,
PLA2G12A, PLA2G12B, PLA2G15, PLA2G3, PLA2G4A, PLA2G4B, PLA2G4C, PLA2G4F, PLA2G6, PLAA, PLAAT1, PLAC8, PLAG1, PLAGL2, PLAT, PLAU, PLAUR, PLBD2, PLCB1, PLCB2, PLCB3, PLCB4, PLCD1, PLCD3, PLCD4,
PLCG1, PLCG2, PLCH1, PLCH2, PLCL1, PLCXD1, PLCXD2, PLCXD3, PLD1, PLD2, PLD3, PLD5, PLD6, PLEC, PLEK2, PLEKHA1, PLEKHA2, PLEKHA3, PLEKHA4, PLEKHA5, PLEKHA6, PLEKHA7, PLEKHA8, PLEKHB1, PLEKHB2,
PLEKHF1, PLEKHF2, PLEKHG1, PLEKHG2, PLEKHG4B, PLEKHG5, PLEKHG6, PLEKHH1, PLEKHH2, PLEKHH3, PLEKHJ1, PLEKHM2, PLEKHM3, PLEKHN1, PLEKHO1, PLEKHO2, PLGRKT, PLIN2, PLIN3, PLIN4, PLIN5, PLK1, PLK2, PLK3, PLK4,
PLLP, PLOD1, PLOD2, PLOD3, PLP1, PLP2, PLPBP, PLPP1, PLPP2, PLPP3, PLPP4, PLPP5, PLPP6, PLPPR1, PLPPR2, PLPPR5, PLRG1, PLS1, PLS3, PLSCR1, PLSCR3, PLSCR4, PLTP, PLXDC1, PLXDC2,
PLXNA2, PLXNA3, PLXNB1, PLXNB2, PLXNB3, PLXNC1, PLXND1, PM20D2, PMAIP1, PMEL, PMEPA1, PMF1, PMIS2, PML, PMM1, PMM2, PMP22, PMPCA, PMPCB, PMS1, PMS2, PMVK, PNCK, PNISR, PNKD,
PNKP, PNMA1, PNMA2, PNMA8B, PNMT, PNO1, PNP, PNPLA1, PNPLA2, PNPLA3, PNPLA6, PNPLA7, PNPLA8, PNPO, PNPT1, PNRC1, PNRC2, POC1A, POC1B, POC1B-GALNT4, POC5, PODN, PODXL, PODXL2, POFUT1,
POFUT2, POFUT3, POFUT4, POGK, POGLUT1, POGLUT2, POGLUT3, POGZ, POLA1, POLA2, POLB, POLD1, POLD2, POLD3, POLD4, POLDIP2, POLDIP3, POLE, POLE2, POLE3, POLE4, POLG, POLG2, POLH, POLI,
POLK, POLL, POLM, POLN, POLQ, POLR1A, POLR1B, POLR1C, POLR1D, POLR1E, POLR1F, POLR1G, POLR1H, POLR2A, POLR2B, POLR2C, POLR2D, POLR2E, POLR2F, POLR2G, POLR2H, POLR2I, POLR2J, POLR2J3, POLR2K,
POLR2L, POLR2M, POLR3A, POLR3B, POLR3C, POLR3D, POLR3E, POLR3F, POLR3G, POLR3GL, POLR3H, POLR3K, POLRMT, POM121, POM121C, POMGNT1, POMK, POMP, POMT1, POMT2, PON2, POP1, POP4, POP5, POP7,
POPDC1, POPDC3, POR, PORCN, POT1, POTEF, POU2AF3, POU2F1, POU2F2, POU2F3, POU3F1, POU3F2, POU3F3, POU3F4, POU4F1, POU4F2, POU6F1, PPA1, PPA2, PPAN, PPARA, PPARD, PPARG, PPARGC1A, PPARGC1B,
PPAT, PPCDC, PPCS, PPDPF, PPEF1, PPFIA1, PPFIA3, PPFIA4, PPFIBP1, PPFIBP2, PPHLN1, PPIA, PPIB, PPIC, PPID, PPIE, PPIF, PPIG, PPIH, PPIL1, PPIL2, PPIL3, PPIL4, PPIL6, PPIP5K2,
PPL, PPM1A, PPM1B, PPM1D, PPM1E, PPM1F, PPM1G, PPM1H, PPM1J, PPM1K, PPM1L, PPM1M, PPM1N, PPME1, PPOX, PPP1CA, PPP1CB, PPP1CC, PPP1R10, PPP1R11, PPP1R12A, PPP1R12B, PPP1R12C, PPP1R13B, PPP1R13L,
PPP1R14B, PPP1R14C, PPP1R15A, PPP1R15B, PPP1R16A, PPP1R16B, PPP1R18, PPP1R1C, PPP1R2, PPP1R21, PPP1R26, PPP1R35, PPP1R36, PPP1R37, PPP1R3B, PPP1R3C, PPP1R3D, PPP1R3E, PPP1R3F, PPP1R3G, PPP1R42, PPP1R7, PPP1R8, PPP1R9A, PPP1R9B,
PPP2CA, PPP2CB, PPP2R1A, PPP2R1B, PPP2R2A, PPP2R2B, PPP2R2C, PPP2R2D, PPP2R3A, PPP2R3B, PPP2R3C, PPP2R5A, PPP2R5B, PPP2R5C, PPP2R5D, PPP2R5E, PPP3CA, PPP3CB, PPP3CC, PPP3R1, PPP4C, PPP4R1, PPP4R2, PPP4R3A, PPP4R3B,
PPP4R4, PPP5C, PPP5D1P, PPP6C, PPP6R1, PPP6R2, PPP6R3, PPRC1, PPT1, PPT2, PPTC7, PPWD1, PPY, PQBP1, PRADC1, PRAF2, PRAG1, PRAM1, PRAP1, PRCC, PRCD, PRCP, PRDM1, PRDM10, PRDM11,
PRDM15, PRDM2, PRDM4, PRDM8, PRDX1, PRDX2, PRDX3, PRDX5, PRDX6, PREB, PRELID1, PRELID2, PRELID3A, PRELID3B, PREP, PREPL, PREX1, PRH1, PRICKLE1, PRICKLE2, PRICKLE3, PRICKLE4, PRIM1, PRIM2, PRIMA1,
PRIMPOL, PRKAA1, PRKAA2, PRKAB1, PRKAB2, PRKACA, PRKACB, PRKAG1, PRKAG2, PRKAR1A, PRKAR1B, PRKAR2A, PRKAR2B, PRKCA, PRKCD, PRKCE, PRKCG, PRKCH, PRKCI, PRKCQ, PRKCSH, PRKCZ, PRKD1, PRKD2, PRKD3,
PRKDC, PRKN, PRKRA, PRKRIP1, PRKX, PRLHR, PRLR, PRMT1, PRMT2IP, PRMT3, PRMT5, PRMT6, PRMT7, PRMT9, PRND, PRNP, PROC, PROCA1, PROCR, PROKR1, PRORP, PROSER1, PROSER2, PROSER3, PROX1,
PRP4K, PRPF18, PRPF19, PRPF3, PRPF31, PRPF38A, PRPF38B, PRPF39, PRPF4, PRPF40A, PRPF40B, PRPF6, PRPF8, PRPH, PRPS1, PRPS2, PRPSAP1, PRPSAP2, PRR11, PRR12, PRR13, PRR14, PRR14L, PRR18, PRR19,
PRR29, PRR3, PRR34, PRR36, PRR4, PRR5, PRR5-ARHGAP8, PRR5L, PRR7, PRRC1, PRRC2A, PRRC2B, PRRC2C, PRRG1, PRRG2, PRRT1, PRRT1B, PRRT2, PRRT3, PRRT4, PRRX2, PRSS12, PRSS22, PRSS23, PRSS27,
PRSS35, PRSS45P, PRSS50, PRSS56, PRSS8, PRTFDC1, PRTG, PRUNE1, PRUNE2, PRXL2A, PRXL2B, PRXL2C, PSAP, PSAPL1, PSAT1, PSCA, PSD, PSD2, PSD3, PSD4, PSEN1, PSEN2, PSENEN, PSIP1, PSKH1,
PSKH2, PSMA1, PSMA2, PSMA3, PSMA4, PSMA5, PSMA6, PSMA7, PSMB1, PSMB10, PSMB2, PSMB3, PSMB4, PSMB5, PSMB6, PSMB7, PSMB8, PSMB9, PSMC1, PSMC2, PSMC3, PSMC3IP, PSMC4, PSMC5, PSMC6,
PSMD1, PSMD10, PSMD11, PSMD12, PSMD13, PSMD14, PSMD2, PSMD3, PSMD4, PSMD5, PSMD6, PSMD7, PSMD8, PSMD9, PSME1, PSME2, PSME3, PSME3IP1, PSME4, PSMF1, PSMG1, PSMG2, PSMG3, PSMG4, PSORS1C1,
PSPC1, PSPH, PSRC1, PSTK, PSTPIP1, PSTPIP2, PTAR1, PTBP1, PTBP2, PTBP3, PTCD1, PTCD2, PTCD3, PTCH1, PTCH2, PTCHD1, PTDSS1, PTDSS2, PTEN, PTER, PTGDS, PTGER1, PTGER2, PTGER3, PTGER4,
PTGES, PTGES2, PTGES3, PTGES3L, PTGFRN, PTGIR, PTGIS, PTGR2, PTGR3, PTGS2, PTH1R, PTH2, PTHLH, PTK2, PTK2B, PTK6, PTK7, PTMA, PTMS, PTN, PTOV1, PTP4A1, PTP4A2, PTPA, PTPDC1,
PTPMT1, PTPN1, PTPN11, PTPN12, PTPN13, PTPN14, PTPN18, PTPN2, PTPN21, PTPN23, PTPN3, PTPN4, PTPN6, PTPN9, PTPRA, PTPRCAP, PTPRD, PTPRE, PTPRF, PTPRG, PTPRH, PTPRJ, PTPRK, PTPRN, PTPRN2,
PTPRO, PTPRS, PTPRU, PTPRZ1, PTRH1, PTRH2, PTRHD1, PTS, PTTG1, PTTG1IP, PTX3, PUDP, PUF60, PUM1, PUM2, PUM3, PURA, PURB, PURG, PUS1, PUS10, PUS3, PUS7, PUS7L, PUSL1,
PVALEF, PVR, PWP1, PWP2, PWWP2A, PWWP2B, PWWP3A, PWWP3B, PXDC1, PXK, PXMP2, PXMP4, PXN, PXT1, PYCR1, PYCR2, PYCR3, PYGB, PYGL, PYGM, PYGO1, PYM1, PYROXD1, PYROXD2, PYURF,
PYY, PZP, QARS1, QDPR, QKI, QNG1, QPCTL, QPRT, QRFP, QRFPR, QRICH1, QRSL1, QSER1, QSOX1, QSOX2, QTGAL, QTMAN, QTRT1, QTRT2, R3HCC1, R3HCC1L, R3HDM1, R3HDM2, R3HDM4, RAB10,
RAB11A, RAB11B, RAB11FIP1, RAB11FIP2, RAB11FIP3, RAB11FIP4, RAB11FIP5, RAB12, RAB13, RAB14, RAB15, RAB17, RAB18, RAB1A, RAB1B, RAB20, RAB21, RAB22A, RAB23, RAB24, RAB25, RAB26, RAB27A, RAB27B, RAB28,
RAB29, RAB2A, RAB2B, RAB30, RAB31, RAB32, RAB33A, RAB33B, RAB34, RAB35, RAB36, RAB37, RAB39A, RAB39B, RAB3A, RAB3B, RAB3C, RAB3D, RAB3GAP1, RAB3GAP2, RAB3IL1, RAB3IP, RAB40B, RAB40C, RAB41,
RAB42, RAB43, RAB4A, RAB4B, RAB5A, RAB5B, RAB5C, RAB5IF, RAB6A, RAB6B, RAB7A, RAB7B, RAB8A, RAB8B, RAB9A, RAB9B, RABAC1, RABEP1, RABEP2, RABEPK, RABGAP1, RABGAP1L, RABGEF1, RABGGTA, RABGGTB,
RABIF, RABL2A, RABL2B, RABL3, RABL6, RAC1, RAC3, RACGAP1, RACK1, RAD1, RAD17, RAD18, RAD21, RAD21L1, RAD23A, RAD23B, RAD50, RAD51, RAD51AP1, RAD51AP2, RAD51B, RAD51C, RAD51D, RAD52, RAD54L,
RAD9A, RAD9B, RADIL, RADX, RAE1, RAET1G, RAET1L, RAF1, RAG1, RAI1, RAI14, RALA, RALB, RALBP1, RALGAPA1, RALGAPA2, RALGAPB, RALGDS, RALGPS1, RALGPS2, RALY, RAMP2, RAMP3, RAN, RANBP1,
RANBP10, RANBP17, RANBP2, RANBP3, RANBP3L, RANBP6, RANBP9, RANGAP1, RANGRF, RAP1A, RAP1B, RAP1GAP, RAP1GDS1, RAP2A, RAP2B, RAP2C, RAPGEF1, RAPGEF2, RAPGEF3, RAPGEF4, RAPGEF5, RAPGEF6, RAPGEFL1, RAPH1, RARA,
RARG, RARRES2, RARS1, RARS2, RASA1, RASA2, RASA3, RASA4B, RASAL1, RASAL2, RASAL3, RASD1, RASD2, RASGEF1A, RASGEF1B, RASGEF1C, RASGRF1, RASGRF2, RASGRP2, RASGRP3, RASGRP4, RASIP1, RASL10B, RASL11A, RASL11B,
RASSF1, RASSF10, RASSF2, RASSF3, RASSF4, RASSF5, RASSF7, RASSF8, RAVER1, RAVER2, RB1, RB1CC1, RBAK, RBAK-RBAKDN, RBBP4, RBBP5, RBBP6, RBBP7, RBBP8, RBBP9, RBCK1, RBFA, RBFOX2, RBFOX3, RBIS,
RBKS, RBL1, RBL2, RBM10, RBM11, RBM12, RBM12B, RBM14, RBM15, RBM15B, RBM17, RBM18, RBM19, RBM20, RBM22, RBM23, RBM24, RBM25, RBM26, RBM27, RBM28, RBM3, RBM33, RBM34, RBM38,
RBM39, RBM4, RBM41, RBM42, RBM43, RBM45, RBM48, RBM4B, RBM5, RBM6, RBM7, RBM8A, RBMS1, RBMS2, RBMX, RBMX2, RBMXL1, RBP5, RBP7, RBPJ, RBPMS, RBPMS2, RBSN, RBX1, RC3H1,
RC3H2, RCAN1, RCAN2, RCAN3, RCBTB1, RCBTB2, RCC1, RCC1L, RCC2, RCCD1, RCE1, RCHY1, RCL1, RCN1, RCN2, RCN3, RCOR1, RCOR2, RCOR3, RDH10, RDH11, RDH13, RDH14, RDH5, RDM1,
RDX, REC8, RECK, RECQL, RECQL4, RECQL5, REELD1, REEP2, REEP3, REEP4, REEP5, REEP6, REG4, REL, RELA, RELB, RELCH, RELL1, RELL2, RELN, RELT, REM1, REM2, REN, RENBP,
REPIN1, REPS1, REPS2, RER1, RERE, RESF1, RESP18, REST, RETREG1, RETREG2, RETREG3, RETSAT, REV1, REV3L, REX1BD, REXO1, REXO2, REXO4, REXO5, RFC1, RFC2, RFC3, RFC4, RFC5, RFESD,
RFFL, RFK, RFLNA, RFNG, RFPL2, RFT1, RFTN1, RFTN2, RFWD3, RFX1, RFX2, RFX3, RFX4, RFX5, RFX7, RFXANK, RFXAP, RGCC, RGL1, RGL2, RGL3, RGMA, RGMB, RGN, RGP1,
RGR, RGS10, RGS12, RGS14, RGS16, RGS17, RGS19, RGS2, RGS20, RGS22, RGS3, RGS5, RGS7, RGS8, RGS9, RGS9BP, RHBDD2, RHBDD3, RHBDF1, RHBDF2, RHBDL1, RHBDL3, RHBG, RHCE, RHCG,
RHEB, RHEBL1, RHEX, RHNO1, RHOA, RHOB, RHOBTB1, RHOBTB2, RHOBTB3, RHOC, RHOD, RHOF, RHOG, RHOJ, RHOQ, RHOT1, RHOT2, RHOV, RHOXF1, RHPN1, RHPN2, RIBC1, RIC1, RIC8A, RIC8B,
RICTOR, RIDA, RIF1, RIGI, RIIAD1, RILP, RILPL1, RILPL2, RIMKLA, RIMKLB, RIMOC1, RIMS1, RIMS2, RIMS3, RIMS4, RIN1, RIN2, RING1, RINL, RINT1, RIOK1, RIOK2, RIOK3, RIOX1, RIOX2,
RIPK1, RIPK2, RIPK4, RIPOR1, RIPOR2, RIPPLY3, RIT1, RITA1, RLF, RLIG1, RLIM, RMC1, RMDN1, RMDN2, RMDN3, RMI1, RMI2, RMND1, RMND5A, RMND5B, RMP64, RNASE11, RNASE4, RNASEH1, RNASEH2A,
RNASEH2B, RNASEH2C, RNASEK, RNASEK-C17orf49, RNASEL, RNASET2, RND1, RND2, RND3, RNF10, RNF103, RNF11, RNF111, RNF113A, RNF114, RNF115, RNF121, RNF122, RNF123, RNF126, RNF13, RNF130, RNF138, RNF139, RNF14,
RNF141, RNF144A, RNF145, RNF146, RNF149, RNF151, RNF152, RNF157, RNF166, RNF167, RNF168, RNF169, RNF170, RNF180, RNF185, RNF187, RNF19A, RNF19B, RNF2, RNF207, RNF208, RNF212B, RNF213, RNF214, RNF215,
RNF216, RNF217, RNF220, RNF224, RNF225, RNF227, RNF24, RNF25, RNF26, RNF31, RNF32, RNF34, RNF38, RNF40, RNF41, RNF43, RNF44, RNF5, RNF6, RNF7, RNF8, RNFT1, RNFT2, RNGTT, RNH1,
RNMT, RNPC3, RNPEP, RNPEPL1, RNPS1, RO60, ROBO1, ROBO3, ROCK1, ROCK2, ROGDI, ROM1, ROMO1, ROPN1L, ROR1, ROR2, RORA, RORB, RORC, RP2, RP9, RPA1, RPA2, RPA3, RPAIN,
RPAP1, RPAP2, RPAP3, RPE, RPE65, RPF1, RPF2, RPGR, RPGRIP1, RPGRIP1L, RPH3A, RPH3AL, RPIA, RPL10, RPL10A, RPL10L, RPL11, RPL12, RPL13, RPL13A, RPL14, RPL15, RPL17, RPL17-C18orf32, RPL18,
RPL18A, RPL19, RPL21, RPL22, RPL22L1, RPL23, RPL23A, RPL24, RPL26, RPL26L1, RPL27, RPL27A, RPL28, RPL29, RPL3, RPL30, RPL31, RPL32, RPL34, RPL35, RPL35A, RPL36, RPL36A, RPL36A-HNRNPH2, RPL36AL,
RPL37, RPL37A, RPL38, RPL39, RPL39L, RPL3L, RPL4, RPL41, RPL5, RPL6, RPL7, RPL7A, RPL7L1, RPL8, RPL9, RPLP0, RPLP1, RPLP2, RPN1, RPN2, RPP14, RPP21, RPP25, RPP25L, RPP30,
RPP38, RPP40, RPRD1A, RPRD1B, RPRD2, RPRM, RPRML, RPS10, RPS10-NUDT3, RPS11, RPS12, RPS13, RPS14, RPS15, RPS15A, RPS16, RPS17, RPS18, RPS19, RPS19BP1, RPS2, RPS20, RPS21, RPS23, RPS24,
RPS25, RPS26, RPS27, RPS27A, RPS27L, RPS28, RPS29, RPS3, RPS3A, RPS4X, RPS4Y1, RPS5, RPS6, RPS6KA1, RPS6KA2, RPS6KA3, RPS6KA4, RPS6KA5, RPS6KA6, RPS6KB1, RPS6KB2, RPS6KC1, RPS6KL1, RPS7, RPS8,
RPS9, RPSA, RPTOR, RPUSD1, RPUSD2, RPUSD3, RPUSD4, RRAD, RRAGA, RRAGB, RRAGC, RRAGD, RRAS, RRAS2, RRBP1, RREB1, RRM1, RRM2, RRM2B, RRN3, RRP1, RRP12, RRP15, RRP1B, RRP36,
RRP7A, RRP8, RRP9, RRS1, RSAD1, RSAD2, RSBN1, RSBN1L, RSF1, RSL1D1, RSL24D1, RSPH1, RSPH14, RSPH3, RSPH4A, RSPH6A, RSPH9, RSPRY1, RSRC1, RSRC2, RSRP1, RSU1, RTBDN, RTCA, RTEL1,
RTEL1-TNFRSF6B, RTF1, RTF2, RTKN, RTKN2, RTL10, RTL5, RTL6, RTL8A, RTL8B, RTL8C, RTN2, RTN3, RTN4, RTN4IP1, RTN4R, RTN4RL1, RTN4RL2, RTP5, RTRAF, RTTN, RUBCN, RUBCNL, RUFY1, RUFY2,
RUFY3, RUFY4, RUMY1, RUMY2, RUMY4, RUNDC1, RUNDC3A, RUNX1, RUNX1T1, RUNX2, RUNX3, RUSC1, RUSC2, RUSF1, RUVBL1, RUVBL2, RWDD1, RWDD2A, RWDD2B, RWDD3, RWDD4, RXFP3, RXFP4, RXRA, RXRB,
RXYLT1, RYBP, RYK, RYR1, RYR3, S100A1, S100A10, S100A11, S100A13, S100A14, S100A16, S100A2, S100A4, S100B, S100P, S100PBP, S1PR1, S1PR2, S1PR3, S1PR5, SAAL1, SAC3D1, SACK1D, SACK1E, SACK1F,
SACK1G, SACK1H, SACM1L, SACS, SAE1, SAFB, SAFB2, SALL1, SALL2, SALL3, SAMD10, SAMD11, SAMD12, SAMD13, SAMD14, SAMD3, SAMD4A, SAMD4B, SAMD5, SAMD8, SAMHD1, SAMM50, SAMTOR, SANBR, SAP130,
SAP18, SAP25, SAP30, SAP30BP, SAP30L, SAPCD1, SAPCD2, SAR1A, SAR1B, SARAF, SARDH, SARM1, SARNP, SARS1, SARS2, SART1, SART3, SASS6, SAT1, SAT2, SATB1, SATB2, SATL1, SAV1, SAXO1,
SAXO2, SAXO5, SAXO6, SBDS, SBF1, SBF2, SBK1, SBK2, SBNO1, SBNO2, SC5D, SCAF1, SCAF11, SCAF4, SCAF8, SCAI, SCAMP1, SCAMP2, SCAMP3, SCAMP4, SCAMP5, SCAND1, SCAND3, SCAP, SCAPER,
SCARA3, SCARB1, SCARB2, SCARF2, SCCPDH, SCD, SCD5, SCFD1, SCFD2, SCG3, SCGB2B2, SCGN, SCHIP1, SCIN, SCLT1, SCLY, SCMH1, SCML1, SCML2, SCN1B, SCN3B, SCN4A, SCN4B, SCN5A, SCN9A,
SCNM1, SCNN1D, SCNN1G, SCO1, SCO2, SCOC, SCP2, SCPEP1, SCRIB, SCRN1, SCRN2, SCRN3, SCRT1, SCRT2, SCUBE2, SCX, SCYL1, SCYL2, SDAD1, SDC1, SDC3, SDC4, SDCBP, SDCBP2, SDCCAG8,
SDE2, SDF2, SDF2L1, SDF4, SDHA, SDHAF1, SDHAF2, SDHAF3, SDHAF4, SDHB, SDHC, SDK1, SDK2, SDR39U1, SDS, SDSL, SEC11A, SEC11C, SEC13, SEC14L1, SEC14L2, SEC14L3, SEC14L5, SEC16A, SEC16B,
SEC22A, SEC22B, SEC22C, SEC23A, SEC23B, SEC23IP, SEC24A, SEC24B, SEC24C, SEC24D, SEC31A, SEC31B, SEC61A1, SEC61A2, SEC61B, SEC61G, SEC62, SEC63, SECISBP2, SECISBP2L, SECTM1, SEH1L, SEL1L, SEL1L2, SEL1L3,
SELENBP1, SELENOF, SELENOH, SELENOI, SELENOK, SELENOM, SELENON, SELENOO, SELENOP, SELENOS, SELENOW, SEM1, SEMA3A, SEMA3B, SEMA3C, SEMA3F, SEMA4A, SEMA4B, SEMA4C, SEMA4D, SEMA4F, SEMA4G, SEMA5A, SEMA5B, SEMA6A,
SEMA6C, SEMA6D, SEMA7A, SENP1, SENP2, SENP3, SENP3-EIF4A1, SENP5, SENP6, SENP7, SENP8, SEPHS1, SEPSECS, SEPTIN1, SEPTIN10, SEPTIN11, SEPTIN12, SEPTIN2, SEPTIN3, SEPTIN5, SEPTIN6, SEPTIN7, SEPTIN8, SEPTIN9, SERAC1,
SERBP1, SERF2, SERGEF, SERHL2, SERINC1, SERINC2, SERINC3, SERINC4, SERINC5, SERP1, SERPINA1, SERPINA11, SERPINA12, SERPINB1, SERPINB5, SERPINB6, SERPINB8, SERPIND1, SERPINE1, SERPINE2, SERPINF1, SERPINF2, SERPING1, SERPINH1, SERPINI1,
SERTAD1, SERTAD2, SERTAD3, SESN1, SESN2, SESN3, SESTD1, SET, SETBP1, SETD1A, SETD1B, SETD2, SETD3, SETD4, SETD5, SETD6, SETD7, SETD9, SETDB1, SETDB2, SETMAR, SETX, SEZ6, SEZ6L, SEZ6L2,
SF1, SF3A1, SF3A2, SF3A3, SF3B1, SF3B2, SF3B3, SF3B4, SF3B5, SF3B6, SFI1, SFMBT1, SFMBT2, SFN, SFPQ, SFR1, SFRP2, SFSWAP, SFT2D1, SFT2D2, SFT2D3, SFTPC, SFXN1, SFXN2, SFXN3,
SFXN4, SGCB, SGCE, SGF29, SGIP1, SGK1, SGK3, SGMS1, SGO1, SGO2, SGPL1, SGPP1, SGSH, SGSM1, SGSM2, SGSM3, SGTA, SGTB, SH2B1, SH2B2, SH2B3, SH2D3A, SH2D3C, SH2D4A, SH2D4B,
SH2D5, SH2D6, SH2D7, SH3BGR, SH3BGRL, SH3BP1, SH3BP2, SH3BP4, SH3BP5, SH3BP5L, SH3D19, SH3GL1, SH3GLB1, SH3GLB2, SH3KBP1, SH3PXD2A, SH3PXD2B, SH3RF1, SH3RF3, SH3TC1, SH3TC2, SH3YL1, SHANK2, SHARPIN, SHB,
SHBG, SHC1, SHC2, SHC3, SHC4, SHCBP1, SHD, SHF, SHFL, SHISA4, SHISA5, SHISA7, SHISA8, SHISAL2A, SHKBP1, SHLD1, SHLD2, SHLD3, SHMT1, SHOC2, SHOX2, SHPK, SHPRH, SHQ1, SHROOM1,
SHROOM2, SHROOM3, SHTN1, SIAE, SIAH1, SIAH2, SIDT2, SIGIRR, SIGLEC5, SIGMAR1, SIK2, SIK3, SIKE1, SIL1, SIM2, SIMC1, SIN3A, SIN3B, SINHCAF, SIPA1, SIPA1L1, SIPA1L3, SIRAL1, SIRAL2, SIRPA,
SIRT1, SIRT2, SIRT3, SIRT4, SIRT5, SIRT6, SIRT7, SIVA1, SIX1, SIX2, SIX3, SIX4, SIX5, SKA1, SKA2, SKA3, SKAP2, SKI, SKIC2, SKIC3, SKIC8, SKIDA1, SKIL, SKOR1, SKP1,
SKP2, SLAIN1, SLAIN2, SLBP, SLC10A3, SLC10A4, SLC10A6, SLC10A7, SLC11A1, SLC11A2, SLC12A1, SLC12A2, SLC12A4, SLC12A5, SLC12A6, SLC12A7, SLC12A8, SLC12A9, SLC13A3, SLC15A4, SLC16A1, SLC16A10, SLC16A11, SLC16A13, SLC16A2
